Set: PMC3060380__F1
Species: Homo sapiens
Database: Harmonizome dataset PFOCR Pathway Figure Associations 2024
Description: Myostatin activity and muscle growth (Pathway Figure Optical Character Recognition, )
Study: PMC3060380
Link: https://pfocr.wikipathways.org/figures/PMC3060380__F1.html
Set type: pathway
Association: protein-pathway associations extracted from figures in published literature
Measurement: association by literature curation

Genes (7):
- ACVR2B (activin A receptor type 2B)
- BMP1 (bone morphogenetic protein 1)
- SMAD2 (SMAD family member 2)
- SMAD3 (SMAD family member 3)
- SMAD4 (SMAD family member 4)
- TLL1 (tolloid like 1)
- TLL2 (tolloid like 2)
